Organism: Bos taurus
Source: Gene Ontology annotations
Aspect: molecular function
Evidence codes: IEA electronic annotation

Genes annotated directly (1):
- CHMP3 (charged multivesicular body protein 3): enables, IEA

GO term: membrane bending activity
The activity of bending or deforming a membrane. This activity can occur by multiple mechanisms including the insertion amphipathic domains into one or both leaflets.
Identifier: GO:0180020
Parent terms: is a molecular_function
